# Mephobarbital

Organism: Homo sapiens
Source: DSigDB
Evidence: PubChem bioassay activity

Targets (1):
- AR (androgen receptor): Potency 26.6032 uM
